Organism: Homo sapiens
Source: Rat Genome Database Pathway Ontology annotations
Evidence codes: EXP inferred from experiment

Genes annotated directly (1):
- ACE (angiotensin I converting enzyme): EXP from SMPDB

Pathway: benazepril pharmacokinetics pathway
The pathway of processing - absorption, distribution, metabolism or elimination - of benazepril, an ACE inhibitor. Genetic variations can result in changes in the availability of the drug.
Identifier: PW:0001723
Parent terms: is a ACE inhibitor pharmacokinetics pathway; is a benazepril drug pathway
